Organism: Homo sapiens
Source: Enrichr library Jensen COMPARTMENTS
Set type: proteins located in a subcellular compartment
Resource: http://compartments.jensenlab.org/

Genes (78):
ADRB3 AP5B1 CCK CCKAR CCL28 CHRNA4 CNBP CNOT2 CNR1 CRH CSF3 CYP2C9 CYP3A4 DCLK3 DRD1 DRD2 DUSP26 FAT1 FOS GHRL GHSR GLTP HLA-DOB HRH1 HRH3
HTR1A HTR1B HTR1D HTR1F HTR2A HTR2B HTR2C HTR3A HTR3B HTR3C HTR3D HTR3E HTR4 HTR5A HTR6 HTR7 IDO2 IL1B JMJD6 MAOA MAOB MLN MLNR PLXNA2 POFUT2
POLL POMC POU6F2 PPIG PRDM10 PRKD1 PRL PYY RAP1B RBPJL RC3H1 RETREG1 RIC3 SCRT1 SESN1 SLC6A4 SST TAAR5 TAC1 TACR1 TACR2 TACR3 TMEM259 TPH1 TRPA1
VPS72 XK ZC3H12D

Gene list: serotonin-activated cation-selective channel complex
